Organism: Homo sapiens
Source: Enrichr library Tabula Sapiens
Set type: marker genes of a cell type
Resource: https://tabula-sapiens-portal.ds.czbiohub.org/

Genes (100):
RPL37A, RPL5, KRT13, MT-CO3, RPS19, MT-CO1, RPS4X, RPLP0, FABP5, RPS5, MT-CO2, RPS29, MT-ATP6, RPL13A, RPS15, KRT6B, HSPB1, RPL12, RPL8, EEF1A1, RPS2, RPS3, RPS9, RPS27, KRT14,
RPS7, RPS21, RPL34, TPT1, RPL14, CSTA, S100A2, RPL7A, RPS3A, RPL15, RPL41, RPS24, RPS15A, ANXA1, RPL35A, RPL35, RPLP1, RPL29, S100A11, RPL18A, KRT6A, PTMA, KRT16, RPS28, LY6D,
RPL23A, RPL9, RPL36, S100A8, RPL3, RPL26, GAPDH, RPLP2, RPL28, ACTG1, RPL18, SPRR3, RPL21, RPL38, FTH1, RPS13, SPRR2A, LGALS7B, SPRR2E, RPS25, MT-CYB, CSTB, RPL30, RPL10A, GSTP1,
KRT5, S100A7, RPS6, RPL11, RPS14, S100A6, RPS8, RPL39, FAU, FTL, RPS23, RPL37, RPL19, MT1X, MT2A, RPS16, NACA, RPL6, RPS27A, RPL32, UBA52, S100A9, RPS18, B2M, TMSB10

Gene list: Tongue-epithelial Cell
